AnxA2-p11 complex
Homo sapiens, Gene Ontology annotations

A heterotetrameric protein complex comprising two Annexin A2 (AnxA2) monomers and two copies of its binding partner, S100 protein p11 (S100A10).

Identifier: GO:1990665
Synonyms: (A2.p11)2 complex; (p11)2.(AnxA2)2 complex; Annexin A2-p11 complex; AnxA2.p11 complex; AnxA2:S100A10 heterotetramer
Parent terms: is a protein-containing complex
Aspect: cellular component
Evidence codes: IDA direct assay

Genes annotated directly (2):
- ANXA2 (annexin A2): part of, IDA PMID:23861394
- S100A10 (S100 calcium binding protein A10): part of, IDA PMID:23091277; IDA PMID:23861394
